Gene set: synapse part
Species: Homo sapiens
Database: Harmonizome dataset COMPARTMENTS Curated Protein Localization Evidence Scores
Description: Any constituent part of a synapse, the junction between a nerve fiber of one neuron and another neuron or muscle fiber or glial cell. (Gene Ontology, GO_0044456)
Set type: cellular component
Association: protein-cellular component associations by integrating evidence from manual literature curation
Measurement: association by literature curation

Genes (387):
PCDH8, CHRNA7, CHRNA1, CHRNA2, CHRNA3, GABRA5, GABRA4, COPS4, COPS5, GABRA6, GABRA1, CHRNA6, CHRNA5, CHRM5, GRIA4, RAPSN, GLRB, VAMP2, CHRM1, CHRM2, SNCAIP, GABRB2, CHRM3, CHRM4, CACNA1C,
DNM2, GABRA3, GABRE, GABRP, GABRR1, GABRR2, GABRQ, SYN3, CABP1, GABBR2, SYNE1, GABRB3, GABRD, GRIA3, CHRFAM7A, SPOCK1, SEPTIN5, GABRA2, CHRNE, CHRND, CHRNG, PICK1, CABP4, HOMER2, GLRA2,
GABRB1, CHRNB1, GRIN2D, SYP, HTR3A, PPT1, ERC1, SYT4, DTNBP1, CLN3, GRIN2A, SNAPIN, GRIN2C, CHRNB3, CHRNB2, CHRNB4, ZC4H2, SLC17A5, UTRN, SYT1, GRIN2B, GLRA3, NLGN2, DMXL2, AMPH,
GABRG1, NCS1, NLGN4X, GABRG3, ANKS1B, DLG4, GRIK1, GRIK2, GRIK3, GRIK4, GRIK5, SHC4, GLRA1, TOR1A, MPDZ, SYN1, APBA1, NSMF, NUFIP1, SRPX2, UNC13A, CACNG5, SLC30A3, CDK5R1, GRIN1,
RGS14, TENM2, UNC13B, RPH3A, MUSK, TRPV1, SNAP25, F2R, SYNGR3, CACNG8, ERC2, GPER1, MME, GRIA1, DNAJA3, SYNDIG1, NRXN1, GRM7, STRN, BSN, SRGAP3, SLC17A8, ICA1, AAK1, SLC17A6,
TRAPPC4, PCLO, LRRK2, DNM3, NETO1, SLC18A2, TMEM163, IL1RAPL1, SLC17A7, NEURL1, SRCIN1, ADGRL1, SIPA1L1, PPFIA4, SRGAP2, SYT11, PI4K2A, CDK5, RAB11B, MAGI2, TPRG1L, CNIH3, CNIH2, SEMA4C, CPEB4,
PPFIA1, RIMS3, PDLIM5, PDE2A, CNTNAP4, HCRT, SV2A, SV2C, SV2B, UNC13C, RIMS1, RIMS4, SLC32A1, MAGEE1, PPFIA3, OTOF, ATAD1, MT3, SLC6A17, RAB5A, BRSK1, PPFIA2, TBC1D24, CRIPT, MINK1,
GPHN, CHRNA10, PICALM, ARC, SYNPR, GRID1, GRID2, PTK2B, CLSTN1, P2RY1, LRRTM2, GRIA2, LRRTM3, LRRTM1, LRRTM4, HOMER1, ARHGAP32, PSD3, RAB3A, PJA2, TANC1, LRFN3, PRR7, LZTS1, GLRA4,
MTMR2, CBLN1, ARF1, GIPC1, ACHE, LRFN1, CAD, LRFN2, KCNJ4, GOPC, RUSC1, ABI1, TAMALIN, DMD, SYPL2, FAIM2, SYPL1, EPHA4, KLHL17, GABBR1, GRID2IP, DLG2, SHANK3, DISC1, FZD3,
SHANK2, NLGN1, SHANK1, LRRC4C, KCTD12, KCTD16, FBXO45, CHRNA9, CHRNA4, LRRC4, SVOP, LRRC7, LRP4, NECTIN3, NLGN4Y, GRIN3B, NPTN, GABRR3, SYNPO, VTI1B, VTI1A, LIN7B, LIN7C, LIN7A, DLG1,
GRM8, GRIP1, KCTD8, CAMK2N1, DAG1, GRM3, SSPN, GRM6, GRM4, GHRH, DLGAP3, AXIN2, AXIN1, DLGAP2, GRM5, HOMER3, CASK, GRIN3A, DLGAP1, ANK3, ANK2, CPEB1, GRM2, GABRG2, GRM1,
PFN2, PTCH1, CADPS2, CADM1, MIB1, ITPR1, EPHA7, SYT10, ILK, CALCA, FOSL1, PRKCG, SOS1, DDC, HCN4, SYNGR2, FYN, PRSS12, LYN, SYT9, SYT2, SYT17, SYT3, ADAM10, HTR3B,
IFNGR1, CNGB1, SYT7, SCAMP1, RAB3C, SYT5, SYT8, SLC2A8, L1CAM, TRIM9, SNCA, PLCB4, SEMA4F, CCK, CLSTN3, PTPRN2, STX1A, ADD1, ITGA8, SYT6, RAB3B, GAD2, EPS8, SYTL4, NIPSNAP1,
MYD88, PPFIBP2, YWHAZ, PPFIBP1, ACTB, RAB8A, RAB8B, CACFD1, CDH8, DOC2B, DOC2A, ATP6V0D1, SNPH, CTTNBP2, ADCYAP1, MPP4, ANK1, BDNF, SYNGR1, SPHK1, NMU, OPHN1, IQSEC3, CDK16, OXT,
LGI3, ARRB1, ARRB2, SLC40A1, AP3D1, P2RX6, NETO2, P2RX4, SEPTIN6, P2RX2, P2RX3, P2RX1, SNCB, NTRK2, DNAJC5, NDUFS7, PTEN, LRP8, TH, SHARPIN, DBNL, DAB1, BIN1, KCNK9, ALS2,
OPRD1, STON2, SYN2, KCNB1, SNTA1, ADORA1, CNKSR2, KIF3A, DRD2, SYDE1, DRD4, CLSTN2
